# urea cycle (GO:0000050)

Organism: Mus musculus
Source: miEAA, GO Annotations indirect mature

microRNAs (45):
mmu-miR-144-3p, mmu-miR-1b-5p, mmu-miR-127-5p, mmu-miR-101b-3p, mmu-miR-466a-5p, mmu-miR-466i-5p, mmu-miR-501-3p, mmu-miR-466p-3p, mmu-miR-1198-5p, mmu-miR-329-3p, mmu-miR-466c-3p, mmu-miR-101a-3p, mmu-miR-411-3p, mmu-miR-466d-5p, mmu-miR-33-3p, mmu-miR-883a-5p, mmu-miR-466b-3p, mmu-miR-690, mmu-miR-466a-3p, mmu-miR-669b-5p, mmu-miR-1187, mmu-miR-5125, mmu-miR-466p-5p, mmu-miR-466k, mmu-miR-210-3p,
mmu-miR-466m-3p, mmu-miR-511-3p, mmu-miR-466l-5p, mmu-miR-467g, mmu-miR-22-3p, mmu-miR-466d-3p, mmu-miR-297b-3p, mmu-miR-29b-1-5p, mmu-miR-124-3p, mmu-miR-382-3p, mmu-miR-466n-5p, mmu-miR-362-3p, mmu-miR-676-3p, mmu-miR-466o-3p, mmu-miR-466i-3p, mmu-miR-470-5p, mmu-miR-184-3p, mmu-miR-466e-3p, mmu-miR-1943-5p, mmu-miR-466e-5p
